Organism: Homo sapiens
Source: MSigDB 2026.2.Hs, GO biological process

Members (381):
KCNG2, HAMP, IL13, PDGFRB, CACNG6, SCN10A, WNK2, DPP10, NKAIN2, PPP3R1, LRRC26, GRIA1, NPPA, GRAMD2A, PDGFB, SRI, CLDN10, UCP2, MIR21, STIM1, FXYD3, MIR208A, MIR133A1, CASQ1, STIMATE,
ATF4, INPP5K, STRIT1, ITGB3, KCNH2, MIR1-1, STC1, CD84, CRACR2A, JPH4, PPP3CB, PLCG1, FCRL3, FXYD7, CALML3, CXCL11, CXCL10, SPTBN4, SPHK2, DIAPH1, MIR192, JPH2, SELENON, PRKCE, KCNIP1,
HTR1B, SLMAP, OXSR1, AKAP7, WFS1, KCNE5, ADORA1, P2RX5, EPB41, KCNS1, BDKRB1, SLC31A2, KCNC2, KCNAB1, CACNG1, FXYD4, CACNA1F, LGALS3, AHCYL1, SLN, ADAM23, CEMIP, KCNG3, PTK2B, MS4A1,
TMBIM6, NEK4, ADRA2A, F2R, LCN2, TRPV2, TRPC6, HCRT, FXYD1, PKP2, FFAR1, CALM1, THY1, HOMER3, KCNS3, LACRT, ADCYAP1R1, GNB2, HTR1A, STIM2, SCN4B, EDN1, SLC30A6, KCNIP4, P2RX1,
CASQ2, ASPH, MIR26A1, KCNG4, RGS4, ATP1B2, ANK3, MRLN, SPG7, SESTD1, ISL1, SLC8A1, YWHAQ, MIR212, FKBP1B, P2RX7, CALM3, STAC, FHL1, SCN5A, PLPP4, HRC, KCNIP2, RGS9, HOMER1,
CAMK2B, MIR448, EDNRA, FGF13, KCNJ2, ATPSCKMT, ATP2A1, WNK1, NOS1, GOPC, MIR328, GSTM2, ATP8B1, TCAF1, LRRC52, SLC26A5, KCNG1, CA2, PRKACA, SLC8B1, HTR2A, LILRA2, TRDN, FKBP1C, DMXL2,
CXCR3, MIR208B, PLA2G1B, KCNQ1, KCNE3, MIR103A1, HEPH, CREB3, SARAF, MIR200C, KCNIP3, NPSR1, CXCL12, LYN, UTRN, TMEM38A, LRRC55, NKAIN4, KIF5B, NOS1AP, TSPAN18, ACTN4, NEDD4, UBASH3B, UBQLN1,
PER1, JPH1, AKAP5, PACSIN3, KCNJ1, DRD1, MCHR1, CAMK2D, PRNP, CRBN, BCL2, SCN3B, MIR499A, ACTN2, SUMO1, CACNA2D1, RANGRF, GSTO1, P2RY6, IFNG, UCN, CHP1, TMX1, PSEN2, BPIFA1,
MMP9, TLR9, KCNC1, CNKSR3, KCNE2, MCUB, TESC, GABRE, SCN1B, CALHM1, KISS1R, VDAC1, FXYD2, DRD2, SIK1, FXYD5, EPO, LILRB2, ABCC8, MYLK, SNCA, ATP1B3, SNTA1, DPP6, P2RX4,
BIN1, KCNS2, F2, OSR1, GNAI2, PPP3CA, P2RX2, HFE, NTSR1, LRRC38, GRM6, ISCU, ATP1A2, TRPC1, KCNAB2, CTNNB1, CCL3, GRIN2D, ATP2B1, NEDD4L, MIR29B1, PDZK1, SLC30A1, TOR2A, KCNN4,
TGFB1, PKD2, CLIC2, ATP1A1, MIR30D, FXYD6P3, CD4, EGF, CAMK2G, LPAR3, NRBP2, EFHB, MIR93, CCL2, NKX2-5, OPRK1, DLG1, CAV1, STAC2, CAV3, AGT, MIR34A, CHRM1, ADORA2A, PCSK9,
TRPV3, CACNA1C, STAC3, CX3CL1, MIR24-1, DHRS7C, GRIN3B, GPER1, YWHAE, G6PD, YWHAH, KCNAB3, F2RL3, CACNB1, AFG3L2, PXK, PLN, LGI1, KCNRG, CASR, CCL5, PDE4B, GRIN2B, LEP, PTPN3,
GPD1L, TSPO, UBR3, MIR424, CALCA, CACNA1D, TREM2, EPPIN, NKAIN3, CACNB2, PDPK1, RAB11B, TMEM38B, LILRB1, WWP2, ANO6, FGF12, TACR2, HOMER2, LILRA5, ANK2, PML, CBARP, KCNK16, KCNN2,
GRIN2A, RYR2, ATP2B4, FMR1, TRPC3, FKBP1A, STK39, TRPA1, GRIN1, PPP3R2, CCL4, CXCL9, FXYD6, XCL1, B2M, CAMK2A, SCN2B, DMD, CAPN3, GRIN2C, GPR35, AKAP6, KCNE1, CRHR1, AMIGO1,
NKAIN1, PDE4D, PRSS8, CCR1, PPP3CC, SLC6A4, ABCB1, HES1, MIR210, JPH3, TCAF2, CD19, STOM, WNK4, SEMG1, OPRD1, FYN, APLNR, NIPSNAP2, CACNB3, CALM2, NRBP1, CTSS, GCG, FLNA,
P2RX3, WNK3, ORAI1, ATP1B1, COMMD1, CD63

Gene set: GOBP_REGULATION_OF_MONOATOMIC_ION_TRANSPORT
regulation of monoatomic ion transport
Exact source: GO:0043269
